Organism: Homo sapiens
Source: miEAA, MNDR precursor

microRNAs (528):
hsa-mir-199a-1, hsa-mir-583, hsa-mir-550a-3, hsa-mir-1305, hsa-mir-125b-1, hsa-mir-1266, hsa-mir-217, hsa-mir-630, hsa-mir-196a-1, hsa-mir-20a, hsa-mir-519a-2, hsa-mir-297, hsa-mir-1271, hsa-mir-1249, hsa-mir-153-2, hsa-mir-1-1, hsa-mir-211, hsa-mir-148a, hsa-mir-3163, hsa-mir-190a, hsa-mir-320b-2, hsa-mir-1245a, hsa-mir-1827, hsa-mir-103a-2, hsa-mir-29a,
hsa-mir-139, hsa-mir-370, hsa-mir-491, hsa-mir-29b-1, hsa-mir-196b, hsa-mir-374a, hsa-mir-186, hsa-mir-101-2, hsa-mir-378b, hsa-mir-1234, hsa-mir-329-1, hsa-mir-4257, hsa-mir-3179-3, hsa-mir-335, hsa-mir-517a, hsa-mir-193a, hsa-mir-509-1, hsa-mir-128-1, hsa-mir-512-1, hsa-mir-509-2, hsa-mir-933, hsa-mir-376c, hsa-mir-516a-2, hsa-mir-143, hsa-mir-32,
hsa-mir-299, hsa-mir-525, hsa-mir-338, hsa-mir-455, hsa-mir-147b, hsa-mir-636, hsa-mir-99b, hsa-mir-142, hsa-mir-1233-2, hsa-mir-31, hsa-mir-328, hsa-mir-517c, hsa-mir-345, hsa-mir-411, hsa-mir-513a-1, hsa-mir-520b, hsa-mir-938, hsa-mir-544a, hsa-mir-501, hsa-mir-149, hsa-mir-205, hsa-mir-429, hsa-mir-106b, hsa-mir-584, hsa-mir-188,
hsa-mir-342, hsa-mir-520d, hsa-mir-502, hsa-mir-516b-1, hsa-mir-1302-5, hsa-mir-153-1, hsa-mir-1202, hsa-mir-640, hsa-mir-1471, hsa-mir-516b-2, hsa-mir-766, hsa-mir-518e, hsa-mir-605, hsa-mir-125a, hsa-mir-532, hsa-mir-1224, hsa-mir-425, hsa-mir-183, hsa-mir-646, hsa-mir-20b, hsa-mir-103b-1, hsa-mir-595, hsa-mir-1273c, hsa-mir-192, hsa-mir-505,
hsa-mir-422a, hsa-mir-1228, hsa-mir-144, hsa-mir-148b, hsa-mir-550b-2, hsa-mir-133a-2, hsa-mir-494, hsa-mir-340, hsa-mir-520h, hsa-mir-548a-2, hsa-mir-224, hsa-mir-2355, hsa-mir-298, hsa-mir-629, hsa-mir-596, hsa-mir-191, hsa-mir-23a, hsa-let-7a-3, hsa-mir-18b, hsa-mir-608, hsa-mir-663b, hsa-mir-320d-1, hsa-mir-2110, hsa-mir-526a-1, hsa-mir-216b,
hsa-mir-302f, hsa-mir-614, hsa-mir-922, hsa-mir-650, hsa-mir-518b, hsa-mir-944, hsa-mir-212, hsa-mir-197, hsa-mir-675, hsa-mir-484, hsa-let-7f-1, hsa-mir-377, hsa-mir-25, hsa-mir-874, hsa-mir-1179, hsa-mir-302e, hsa-mir-516a-1, hsa-mir-942, hsa-mir-1297, hsa-mir-384, hsa-mir-1258, hsa-mir-3130-2, hsa-mir-550a-1, hsa-mir-500a, hsa-mir-449c,
hsa-mir-1181, hsa-mir-30c-2, hsa-mir-1260a, hsa-mir-95, hsa-mir-1293, hsa-mir-451b, hsa-mir-325, hsa-mir-155, hsa-mir-29c, hsa-mir-519c, hsa-mir-941-1, hsa-mir-383, hsa-mir-548a-1, hsa-let-7g, hsa-mir-513c, hsa-mir-1245b, hsa-mir-570, hsa-mir-1231, hsa-mir-3148, hsa-mir-487b, hsa-mir-320c-1, hsa-mir-424, hsa-mir-135b, hsa-mir-17, hsa-mir-339,
hsa-mir-96, hsa-mir-489, hsa-mir-302c, hsa-mir-23b, hsa-mir-132, hsa-mir-376a-1, hsa-mir-204, hsa-mir-483, hsa-mir-510, hsa-mir-19a, hsa-mir-210, hsa-mir-137, hsa-mir-24-2, hsa-mir-363, hsa-mir-601, hsa-mir-454, hsa-mir-34b, hsa-mir-105-2, hsa-mir-129-2, hsa-mir-506, hsa-mir-548b, hsa-let-7c, hsa-mir-561, hsa-mir-708, hsa-mir-16-2,
hsa-mir-147a, hsa-mir-22, hsa-mir-519a-1, hsa-mir-548d-2, hsa-mir-499b, hsa-mir-550a-2, hsa-mir-1183, hsa-mir-374b, hsa-mir-33b, hsa-mir-1302-7, hsa-mir-4306, hsa-mir-1246, hsa-mir-92a-1, hsa-mir-216a, hsa-mir-181a-2, hsa-mir-151b, hsa-mir-603, hsa-mir-92a-2, hsa-mir-361, hsa-let-7a-1, hsa-mir-15b, hsa-mir-106a, hsa-mir-520c, hsa-mir-518f, hsa-let-7i,
hsa-mir-652, hsa-mir-523, hsa-mir-520a, hsa-mir-30c-1, hsa-mir-518c, hsa-mir-208a, hsa-mir-302b, hsa-mir-30a, hsa-mir-668, hsa-mir-151a, hsa-mir-122, hsa-mir-196a-2, hsa-mir-671, hsa-mir-1227, hsa-mir-575, hsa-mir-320a, hsa-mir-612, hsa-mir-657, hsa-mir-941-3, hsa-mir-577, hsa-mir-193b, hsa-mir-633, hsa-mir-124-2, hsa-mir-593, hsa-mir-1302-4,
hsa-mir-569, hsa-mir-648, hsa-mir-223, hsa-mir-30b, hsa-mir-378f, hsa-mir-382, hsa-mir-184, hsa-mir-655, hsa-mir-135a-2, hsa-mir-21, hsa-mir-574, hsa-mir-518a-2, hsa-mir-3151, hsa-mir-497, hsa-mir-330, hsa-mir-1303, hsa-let-7a-2, hsa-mir-378e, hsa-mir-507, hsa-mir-105-1, hsa-mir-508, hsa-mir-1229, hsa-mir-34a, hsa-mir-1301, hsa-mir-365b,
hsa-mir-93, hsa-mir-323b, hsa-mir-521-1, hsa-mir-571, hsa-mir-130a, hsa-mir-539, hsa-mir-7-2, hsa-let-7f-2, hsa-mir-658, hsa-mir-181b-1, hsa-mir-301a, hsa-mir-16-1, hsa-mir-1323, hsa-mir-498, hsa-mir-504, hsa-mir-591, hsa-mir-2861, hsa-mir-33a, hsa-mir-1233-1, hsa-mir-133b, hsa-mir-520e, hsa-mir-628, hsa-mir-1302-3, hsa-mir-423, hsa-mir-145,
hsa-mir-136, hsa-mir-487a, hsa-mir-642b, hsa-mir-1299, hsa-mir-103a-1, hsa-mir-371a, hsa-mir-92b, hsa-mir-513b, hsa-mir-27b, hsa-mir-3940, hsa-mir-200c, hsa-mir-140, hsa-mir-19b-2, hsa-mir-198, hsa-mir-24-1, hsa-mir-199b, hsa-mir-599, hsa-mir-421, hsa-mir-718, hsa-mir-499a, hsa-mir-320d-2, hsa-mir-760, hsa-mir-26b, hsa-mir-194-2, hsa-mir-125b-2,
hsa-mir-452, hsa-mir-659, hsa-mir-331, hsa-mir-767, hsa-mir-617, hsa-mir-362, hsa-mir-7-1, hsa-mir-195, hsa-mir-181a-1, hsa-mir-522, hsa-mir-326, hsa-mir-3130-1, hsa-mir-1302-8, hsa-mir-185, hsa-mir-527, hsa-mir-199a-2, hsa-mir-520g, hsa-mir-1256, hsa-mir-616, hsa-mir-381, hsa-mir-602, hsa-mir-520f, hsa-mir-638, hsa-mir-514a-3, hsa-mir-320e,
hsa-mir-30e, hsa-mir-138-1, hsa-mir-642a, hsa-mir-557, hsa-mir-515-1, hsa-mir-296, hsa-mir-378h, hsa-mir-34c, hsa-mir-1909, hsa-mir-9-1, hsa-mir-3186, hsa-mir-873, hsa-mir-3196, hsa-mir-378c, hsa-mir-302a, hsa-mir-885, hsa-mir-19b-1, hsa-mir-126, hsa-mir-711, hsa-mir-615, hsa-mir-432, hsa-mir-141, hsa-mir-369, hsa-let-7b, hsa-mir-590,
hsa-mir-495, hsa-mir-514a-2, hsa-mir-367, hsa-mir-214, hsa-mir-365a, hsa-mir-1285-1, hsa-mir-323a, hsa-mir-526b, hsa-mir-514a-1, hsa-mir-410, hsa-mir-625, hsa-mir-598, hsa-mir-1296, hsa-mir-567, hsa-mir-1302-2, hsa-mir-409, hsa-mir-300, hsa-mir-181b-2, hsa-mir-150, hsa-mir-512-2, hsa-mir-1207, hsa-mir-1275, hsa-mir-1915, hsa-mir-30d, hsa-mir-500b,
hsa-mir-301b, hsa-mir-1-2, hsa-mir-134, hsa-mir-513a-2, hsa-mir-107, hsa-mir-28, hsa-mir-572, hsa-mir-154, hsa-mir-592, hsa-mir-346, hsa-let-7e, hsa-mir-376a-2, hsa-mir-222, hsa-mir-564, hsa-mir-632, hsa-mir-519e, hsa-mir-378d-1, hsa-mir-9-3, hsa-mir-524, hsa-mir-26a-1, hsa-mir-450a-1, hsa-mir-1302-1, hsa-mir-329-2, hsa-mir-27a, hsa-mir-660,
hsa-mir-190b, hsa-mir-1286, hsa-mir-622, hsa-mir-509-3, hsa-mir-621, hsa-mir-941-4, hsa-mir-552, hsa-mir-138-2, hsa-mir-493, hsa-mir-450b, hsa-mir-133a-1, hsa-mir-135a-1, hsa-mir-375, hsa-mir-29b-2, hsa-mir-490, hsa-mir-128-2, hsa-mir-378a, hsa-mir-152, hsa-mir-202, hsa-mir-124-3, hsa-mir-449a, hsa-mir-181c, hsa-mir-100, hsa-mir-3179-2, hsa-mir-548a-3,
hsa-mir-637, hsa-mir-448, hsa-mir-451a, hsa-mir-372, hsa-mir-624, hsa-mir-129-1, hsa-mir-15a, hsa-mir-218-2, hsa-mir-379, hsa-mir-519d, hsa-mir-378g, hsa-mir-324, hsa-mir-127, hsa-mir-378d-2, hsa-mir-101-1, hsa-mir-208b, hsa-mir-194-1, hsa-mir-526a-2, hsa-mir-521-2, hsa-mir-503, hsa-mir-663a, hsa-mir-3179-1, hsa-mir-548c, hsa-mir-1302-6, hsa-mir-519b,
hsa-mir-1285-2, hsa-mir-146b, hsa-mir-215, hsa-mir-181d, hsa-mir-744, hsa-mir-544b, hsa-mir-130b, hsa-mir-221, hsa-mir-758, hsa-mir-124-1, hsa-mir-431, hsa-mir-647, hsa-mir-103b-2, hsa-mir-378i, hsa-mir-218-1, hsa-mir-1290, hsa-mir-200a, hsa-mir-187, hsa-mir-488, hsa-mir-548d-1, hsa-mir-182, hsa-mir-518a-1, hsa-mir-7-3, hsa-mir-765, hsa-mir-18a,
hsa-mir-320c-2, hsa-mir-99a, hsa-mir-450a-2, hsa-mir-10b, hsa-mir-515-2, hsa-mir-550b-1, hsa-mir-542, hsa-mir-492, hsa-mir-200b, hsa-mir-376b, hsa-mir-9-2, hsa-mir-551a, hsa-mir-449b, hsa-mir-10a, hsa-let-7d, hsa-mir-373, hsa-mir-146a, hsa-mir-661, hsa-mir-302d, hsa-mir-610, hsa-mir-320b-1, hsa-mir-485, hsa-mir-26a-2, hsa-mir-1469, hsa-mir-337,
hsa-mir-1322, hsa-mir-433, hsa-mir-98

microRNA set: Cowden disease
